# homocysteine metabolic process

Organism: Danio rerio
Source: Gene Ontology annotations
Aspect: biological process
Evidence codes: IBA biological aspect of ancestor; IEA electronic annotation; IMP mutant phenotype

The chemical reactions and pathways involving homocysteine, the amino acid alpha-amino-gamma-mercaptobutanoic acid. Homocysteine is an important intermediate in the metabolic reactions of its S-methyl derivative, methionine.

Genes annotated directly (2):
- cbsb (cystathionine beta-synthase b): acts upstream of or within, IMP PMID:29503817 | involved in, IEA
- mtrr (5-methyltetrahydrofolate-homocysteine methyltransferase reductase): involved in, IBA; IEA

Further genes annotated to more specific terms (8):
adi1, ahcy, apip, cth, cthl, enoph1, mri1, mtap

Identifier: GO:0050667
Synonyms: Hcy metabolic process; Hcy metabolism; homocysteine metabolism
Parent terms: is a sulfur amino acid metabolic process; is a non-proteinogenic amino acid metabolic process
Child terms with annotated genes: transsulfuration (2); L-methionine cycle (6)
